3'-phosphoadenosine 5'-phosphosulfate transmembrane transporter activity
Caenorhabditis elegans, Gene Ontology annotations

Enables the transfer of 3'-phosphoadenosine 5'-phosphosulfate, a naturally occurring mixed anhydride synthesized from adenosine 5'-phosphosulfate, from one side of a membrane to the other.

Identifier: GO:0046964
Synonyms: 3'-phosphoadenosine 5'-phosphosulphate transporter activity; adenosine 3'-phosphate 5'-phosphosulfate transmembrane transporter activity; PAPS transporter activity
Parent terms: is a adenine nucleotide transmembrane transporter activity; is a purine ribonucleotide transmembrane transporter activity; is a sulfur compound transmembrane transporter activity
Aspect: molecular function
Evidence codes: IBA biological aspect of ancestor; IDA direct assay

Genes annotated directly (2):
- pst-2 (Adenosine 3'-phospho 5'-phosphosulfate transporter 2): enables, IDA PMID:20529843; IBA
- pst-1 (Adenosine 3'-phospho 5'-phosphosulfate transporter 1): enables, IDA PMID:20529843; IBA
